Organism: Homo sapiens
Source: Harmonizome dataset Pathway Commons Protein-Protein Interactions
Set type: interacting protein
Association: protein-protein associations from low-throughput or high-throughput protein-protein interaction data
Measurement: association by data aggregation

Genes (752):
RPS26 CLPB STOML2 FBXW11 C19orf53 TSLIG3B MCM5 SNRPD3 CANX NUDT21 RPL19 SNRPB2 HNRNPAB NUCLEOLIN RARS1 NARS1 TCP1 AKAP8 DNAJC7 ACTB TNPO3 DDX5 TMEM214 RPL12 STAT3
VAT1 SNRPF PSMD6 RPL3 HNRNPK DDX21 SF3B4 MLLT11 FXR1 HNRNPDL EXOSC5 MPHOSPH10 TUBB2A EEF1E1 SRSF3 MRPS23 ILF2 EIF4B MMS19 HNRNPUL2 RPS8 GIGYF1 YBX1 TOP1 LETM1
SRSF4 DDX6 SKP1 RPS12 CAPRIN1 CCDC85C RPL13 RPL32 RAB10 RPS27 RPN1 THBS1 RBM27 ATP5MG DDX18 PCNA AFG3L2 SLC25A5 SRSF6 EEF1B2 DHRS7 U2SURP ATP2A2 IMP3 SF3B3
TRMT6 RPL29 AIMP1 HNRNPA2B1 EXOSC3 ZC3H11A PRKDC NOM1 RPS14 STRAP LAMA5 KHDRBS1 NDUFA13 DDX3X TUBB4B ATP5PF ELAVL1 RBM39 POLR2C EIF3A HNRNPF EEF1G PRPF8 MGME1 RPL21
DHX9 UBC TBC1D15 FBL ESF1 TFAM CNBP HADHB RBM15 ATG5 PPP1R10 ATXN10 ATP5F1C ECSIT TIMM10 UFL1 HEXIM1 TIMM50 USP10 MARCKS RPL38 PPP2R1A YWHAZ RBM42 S100A10
EWSR1 TECR DDX47 DDX17 GTF3C2 HSPA1B ST13 NDUFA5 SGK1 PUF60 DAD1 POLR3C PGRMC1 EIF2S2 NELFE POLR1C RPS13 AIMP2 COX6C MRPS35 MRPL40 DNAJA2 HNRNPU HSD17B12 RIPK2
GID8 CEP57 CAVIN3 PRMT1 MATR3 XRN2 MRPS34 POLD1 EHHADH U2AF1 HSD17B4 DNAJC13 PES1 HNRNPL EIF4A1 XRCC5 RPL8 DHCR7 ICAM2 RPS9 MRPS7 FAR1 HSPA6 PYCR3 AHNAK
MPG ZCCHC3 LMAN1 PLRG1 MARS1 ZFP91 VDAC2 NDUFAF3 TMEM33 RBMX AUH KHSRP STIP1 TTC1 YWHAE XRCC6 SDF4 PCBP1 SYNCRIP EIF3I MRPL18 TRIM28 GNL2 BCAP31 RPSA
MAD2L1 H4C6 DDX54 RPL35 SDHA RPS28 MLF2 RPL22 ELOC POLDIP2 DIS3 SLC25A12 RPLP2 DAP3 CCAR1 PHF5A ATP5F1A ZFR SLIRP UQCRC2 ERLIN2 SRSF2 CHP1 RPS2 PUS1
TNPO2 GEMIN5 ZC3HAV1 IGF2BP2 ATXN2L SDAD1 TUBB3 MRPS12 MRPL12 UBA52 MRPS27 VDAC3 KRTCAP2 SRPRB DAZAP1 SLC27A2 PUM3 PGRMC2 RANBP1 DDRGK1 ZNF787 HNRNPA0 PCBP2 TXN LYPLAL1
RPS3 IRS4 MRPS2 GRWD1 SSR1 ALG1 H1-0 CCT6A NAT10 NAP1L1 GTF2I BMS1 SEC61A1 EIF1B EIF3C NARS2 IQGAP1 TARDBP ZC3H15 CCT5 CDK2AP1 BCAS2 TJP1 STAT2 CLTA
CUL1 CDC5L SSR3 CTNND1 KARS1 FUS CALM1 EIF4G1 MRM1 IMPDH2 MRPL15 CPSF7 MTFMT LAMP1 RPL23A IGF2BP3 EIF3M ECPAS POLR1A OXA1L TOMM22 RPS25 KPNA2 G3BP2 COX5A
ALYREF RPS23 PHB2 POLR2B POLR1G EEF1D SRSF7 BSG COX17 TRIM29 ZNG1F CHLSN U2AF2 ARL8A XPOT FAM162A RPL26L1 ARCN1 SND1 TM9SF2 EIF3F RSL1D1 AURKB PNPLA6 LSG1
GTPBP10 NDUFS3 ATP5MF SSB MRPS17 GTF3C1 H1-2 TARS2 EEF2 HSPBP1 XPO1 SRSF1 HPSE TFB2M RPS6 RAB7A SF3B2 PPP1CA EXOSC4 DNAJA4 RPL15 RPL26 SLC25A4 RPL18 H1-1
SYNE1 ATP1A1 MTA2 LMAN2 ATP5MK DARS1 FOXRED1 ATP5ME LARP4 PRRC2C EIF3K PRPF3 CEPT1 ANXA2 MRPS14 EDC4 LARS1 STUB1 EIF4H HDLBP GTF3C5 SLC25A1 LARP1 RUVBL1 ACAD9
M6PR RPA1 HNRNPA1 RPL31 RNF213 XPO5 PIP4P1 GNL3 SSBP1 RTRAF ABHD12 NSUN2 CCT2 LSM6 RPS15 NOLC1 CCDC47 H1-3 TTN MYBBP1A RPN2 EIF3L TUBB RTCB TRMT61A
EIF2S1 DHX15 PNO1 H1-5 RANBP9 DDOST UQCRC1 MOGS EIF3D API5 GTF3C3 DPY30 LYAR ILF3 MICU1 CCDC86 SLC25A11 CCT4 HACD3 SLC25A18 SLC25A10 MRPS18B NONO FAM186B UTP3
HNRNPH3 CPSF6 HNRNPM UBE2C NOP53 CNP IRAK1 RAB5C GTF3C4 CYB5B TOMM70 ATAD3A CSE1L NOMO3 TUBB6 AIFM1 DNAJC9 HSPA9 EPB41L1 SREK1 SNU13 TAGLN2 PPP6C POLR2E ATP5F1B
VDAC1 CCT8 LSM2 RTN4 EMG1 CTCF GPATCH4 HSP90AB1 SYNJ2BP HP1BP3 UTP14A IMMT PABPN1 CCDC124 CCT3 SRSF5 DHRS7B DDX28 RPS7 OSBPL8 SMC4 MRPS31 ELOB TIMM23 CHCHD6
DHX16 SNRNP200 YBX3 POLR2H BZW1 EPHX1 TMX1 CSTF3 MRPS15 AUP1 HM13 POP1 SLC25A13 EIF2S3 RBM14 BYSL FIP1L1 PTGES3 RFT1 PHB1 SLC16A1 RPL23 ZNF326 MRPS16 CPT2
LSM7 SLC37A4 NOP16 NOP9 ACLY SF3B5 NCAPD3 RBBP4 MCM3 RAB21 NIPSNAP1 CPSF2 RPL27A CLPP POLRMT SF3B1 RPL4 SRP9 MRPS28 RBM17 DMAC2L CPT1A FANCD2 ESYT2 PSMD2
SV2A DNAJC11 G3BP1 NDUFA8 GNB3 HARS2 RAB11A THRAP3 NOP14 PTBP1 ME2 ATP5PD HNRNPD RBM3 RTN3 RAD23A BAX PRPF6 SRPRA ATAD3B SSR4 YWHAB SEC61B RPL7 FKBP8
USP39 SART1 PKP3 SRP14 ZMPSTE24 HSP90AA1 TMED10 MAIP1 CDIPT CDC42 RPS15A BCLAF1 PPP2R5C NOA1 C3 DDX1 CAVIN1 AKAP1 IARS1 RRS1 TUBB4A HNRNPH1 POLR2I PARP1 SLC25A3
LIN7C CIRBP ATP5PB TMEM109 VAMP3 RCN2 SLC1A3 PPP2R1B RUVBL2 H1-4 EIF3H RPL24 TAF15 SNRPC CCT7 RPL6 SYNGR1 RPS4X AGBL1 MRPS9 SOX15 GIMAP5 TUBA4A HNRNPC DKC1
RPLP1 MICU2 DDX27 NPM1 NOC2L MTREX RPL36A COXFA4 MRPL48 PLCD3 CERS2 SNRPD2 EPRS1 SLC1A5 CHD3 FGFBP1 RPL10 RPL7A HSPA8 ASPH FUBP1 MSH3 HMGB2 LRRC59 RPL36
HNRNPA3 GCN1 TFRC TSR1 CHCHD1 BAG2 RPS29 EMD KCTD12 IFI16 FUBP3 TMED2 HNRNPR RPS17 RBM26 RAB14 RPS3A CLPX SGPL1 FMR1 FANCI DDX23 PPP2CB PRPF19 ZC3H4
RPS11 TRMT112 SFXN1 MAGT1 EFTUD2 NOC4L MRPL41 SCO2 MRPS26 RTCA SLC3A2 SRSF11 SUB1 PTCD3 SNRNP70 SLTM CYB5R1 RAB6A NAA38 RPS18 FRMD3 EIF3B KPNB1 RBM19 SFPQ
MSN EIF3E PLK1 TUFM PSPC1 PRPF31 CYB5R3 VAPA TMEM205 DDX50 PTRH2 SACM1L ATP1B3 DDX56 TOX4 UTP23 ESYT1 TIAL1 DPM1 HADHA PRPF4 VIM MSH2 RPS10 NOC3L
MRPL9 EIF3G SCAMP3 RPS24 SNRPA1 SEC22B SPTLC1 RPL27 ACOT8 LRPPRC FAM120A PABPC1 PNKD IPO9 RPL5 FASTKD2 ATP5PO NDUFAF4 MRPL11 TNS2 MARK2 CDK2 POLDIP3 DNAJA1 SERBP1
NUP205 RPL17 CSDE1 EXOSC6 COX4I1 SNRPD1 ACOT9 DRG1 SNRPE SLC25A6 LSM3 CHCHD3 NDUFS7 CKAP4 DHCR24 C1QBP H1-10 POLR2A QARS RRP12 PHGDH PCYOX1 USP7 NOP56 CPSF1
MTDH RAB1B

Gene set: ATP5D
ATP synthase, H+ transporting, mitochondrial F1 complex, delta subunit. This gene encodes a subunit of mitochondrial ATP synthase. Mitochondrial ATP synthase catalyzes ATP synthesis, utilizing an electrochemical gradient of protons across the inner membrane during oxidative phosphorylation. ATP synthase is composed of two linked multi-subunit complexes: the soluble catalytic core, F1, and the membrane-spanning component, Fo, comprising the proton channel. The catalytic portion of mitochondrial ATP synthase consists of 5 different subunits (alpha, beta, gamma, delta, and epsilon) assembled with a stoichiometry of 3 alpha, 3 beta, and a single representative of the other 3. The proton channel consists of three main subunits (a, b, c). This gene encodes the delta subunit of the catalytic core. Alternatively spliced transcript variants encoding the same isoform have been identified. [provided by RefSeq, Jul 2008] (NCBI Entrez Gene Database, 513)
Link: http://www.ncbi.nlm.nih.gov/gene/513
